CUX2 (cut like homeobox 2)
Homo sapiens, ChEA3 tissue library, skin

Content: genes co-expressed with the factor in samples of this tissue

Co-expressed genes (300):
FXYD6, MYCN, FNBP1L, SLCO4C1, ALOX15B, AWAT2, MOGAT2, PM20D1, FA2H, PCP4L1, BPY2, BPY2B, BPY2C, PLCH1, MEX3A, THRSP, CHI3L1, ACADM, PNLDC1, HAO2, AWAT1, FADS2, OR7E15P, ELOVL3, OFD1P6Y,
DGAT2L6, ROS1, FADS1, SMARCC1, GLDC, GAL, EPB41, SEC14L6, DHCR24, PECR, MC5R, TMEM164, SGK2, ERV3-1, DTX4, IRX6, UBE2QL1, GLI2, FAR2, SEPTIN3, MPPED1, P2RY4, ZNF726, WNK2, PLEKHG4B,
SOX13, PDE7A, FAT3, HSD3B1, ACAD8, LRIG1, PRKX, ACAA2, CRAT, DUSP16, LHX2, OR7E130P, GTF2I, CYP4F2, SGPP2, ADGRL3, IGHEP1, TF, ADGRL2, OR7E136P, AMER1, AADACL3, TOX3, NELL2, IGHE,
STRBP, OTX1, TMEM97, MSI1, STOX2, HMGCS1, IQCJ, NASP, KIF12, CCDC177, ACSBG1, TMEM91, UGT2A2, KCNQ2, SLC8A3, ABHD5, LDHD, SFRP5, SHROOM2, AKAP1, HSD17B4, CACHD1, GPT2, F9, TRAPPC13P1,
INHBB, CCNJ, TMEM200C, CREG1, TMEM151B, ELOVL5, TMEM254, TMEM121B, CHD7, FZD3, CBX2, SULT4A1, SALL2, KCNH8, PBX2, TRIM24, DISP3, PRXL2A, RP11-255H23.2, RGMA, FGFBP3, PCNT, ZNF725P, ZNF736P6Y, TUBB2B,
TLCD4, NXPH1, SOX3, ZNF423, SOSTDC1, CIDEA, NUS1, FBN3, PTPRZ1, TOP2B, IGFBPL1, SEMA5B, XPR1, MAP7, AFDN, RCOR2, HMGCR, OR5BH1P, CNTFR, ME1, IGDCC3, SHD, CTNND2, CRMP1, SINHCAF,
FOXO6, ABCB11, PIK3R3, MSMO1, TMEM63C, SLC41A1, CASK, NKAIN1, BTBD17, TFCP2L1, EGR2, LGR4, CACNG7, ACACA, APMAP, DGAT2, GPD1, FAM163B, KRT79, CRB2, EPCAM, DPYSL5, INSIG1, BACH2, SPSB4,
PTPRD, HSD11B1, NEO1, FAM166AP3, TSPAN18, KLHL23, PROM1, ZNF117, HIPK2, SERBP1, LRRN1, ARHGAP19, TBL1Y, FIGNL2, RBMY2AP, CAMKV, CLPSL2, KIF1B, COL2A1, ZNF43, GPX3, PDE9A, MARK1, NCAN, WSCD1,
HPCAL4, HSD17B12, CRABP1, ZNF532, MGAT3, PHF21B, NUDT10, BRSK2, CACNA2D2, SETBP1, KIF5C, MCCC2, PNPLA5, VANGL2, EPCIP, PROSER1, CBX1, LRRTM3, MARCHF11, TMEM179, PCDH19, GS1-69O6.1, RBMY2BP, YBX1, ARVCF,
KLHDC8A, PRR36, CXADR, PTCH1, ALDH3B2, GAGE12E, FKBP5, BCL9, CELF3, KCNG3, CYYR1, PDZD4, SCAF4, SLC27A2, MAGI1, RP11-666O2.5, CXXC4, NLGN3, ARK2C, RBMY2CP, RBMY2DP, TDRP, ADGRB1, FZD5, TCF20,
AUTS2, HDAC2, GK5, CSDE1, FABP7, ANP32A, RHBDL3, SC5D, FAAH, EIF4EBP2, CS, ENTREP2, TTLL4, RP11-797H7.1, TDRD5, AC016694.2, JARID2, ILF3, CPNE4, LRRC4B, GPM6BP1, GPM6BP2, SLC16A9, GRIK3, IL17RD,
ELOVL4, RP11-216N14.5, CGNL1, PGRMC1, PMVK, EFNA2, MACROH2A2, ZNF462, LRRC55, CRISPLD1, SOX1, RNF128, LRP8, KLHL14, PSIP1, LRRC3B, SLC9A2, CYB5A, NXPH2, POU3F4, CERS6, PTPRN2, GLUL, PEG10, FASN
